GO term: double-strand break repair involved in meiotic recombination
Species: Drosophila melanogaster
Database: Gene Ontology annotations
Description: The repair of double-strand breaks in DNA via homologous and nonhomologous mechanisms to reform a continuous DNA helix that contributes to reciprocal meiotic recombination.
Identifier: GO:1990918
Parent terms: is a double-strand break repair; is a meiotic cell cycle process; part of reciprocal meiotic recombination
Aspect: biological process
Evidence codes: IBA biological aspect of ancestor; IMP mutant phenotype

Genes annotated directly (2):
- Blm (Bloom syndrome helicase): involved in, IMP PMID:16454858
- Fancd2 (Fancd2): involved in, IBA
